Organism: Homo sapiens
Source: Enrichr library PFOCR Pathways 2023
Set type: genes read from a pathway figure of a published paper
Resource: https://pfocr.wikipathways.org/

Genes (15):
SMAD1, BMP2, SMAD5, TRF, STAT3, TF, TMPRSS6, JAK2, ERFE, JAK1, SMAD4, HAMP, BMP6, TFR2, HFE

Gene set: PMC6316648 F3
Study: PMC6316648
